# storage tissue

Organism: Homo sapiens
Source: Harmonizome dataset TISSUES Text-mining Tissue Protein Expression Evidence Scores
Set type: tissue
Association: protein-tissue associations from automated text-mining of biomedical literature
Measurement: association by text-mining

Genes (652):
ALB AFP PLAT CD4 ALPG ALPL ALPP GFAP GOT1 FN1 CD68 GOT2 MMP9 GGT1 INS TGFB1 ICAM1 MBP KRT7 TNF ACE RICTOR IL1B EDA APP
TF PCNA GCG F2 CD34 APOE ENO2 GUSB AQP4 NES AIF1 HFE MMP2 SYP MOG SST NPY FTL ITM2B ACP3 FTH1 GJB6 CCM2 GGT2P VCAM1
TH CCL2 PPY SMUG1 F8 PCK1 RBFOX3 IL6 TNC CALCA HLA-B IGF1 PCK2 DNAH8 KRT19 SOD2 CD44 PSEN1 GLB1 CLDN5 CX3CR1 PRSS1 TIMP1 TAC1 G6PD
MPO REN OCLN TTR DCX PYGL HBA2 PYGM PYGB GSTA4 ITGAM IFNB1 PTGDS GSTA3 GSTA2 CXCR3 GSTA1 HBA1 DPP4 GAL ITGA4 PKM CXCL10 CD79A CAT
CHGA TP53 CCL3 G6PC1 HAMP TFRC CXCL12 DNTT FUS NCAM1 CASP3 TJP1 ACHE NPS CXCL9 SFTPD OLIG2 MMP7 CST3 ABCB1 PKLR BCHE CP GLUL CXCL2
KRIT1 CCR2 EDN1 CD163 VIP MMP12 PDPN FGF2 PTPRC BDNF HMOX1 NGF LYZ PROM1 SLC12A3 SLC25A1 VEGFA CYP2B6 GDNF SPINK1 SLC40A1 ZNF135 PRF1 DECR1 THY1
BLOC1S6 PLG TSPO VWF GLDC MMP1 MIB1 NT5E MTR KNG1 LEP TLR4 CRP B2M CTRC FASLG LDLR EGFR CELA3B DCN CCR5 SCGB1A1 CX3CL1 TG SELP
S100B ESR1 MRC1 SFTPC S100A9 TIMP2 PRNP IL2 KRT8 PPP1R12A CCN2 ERBB2 CELA1 PTGS2 PLAU LAMB2 NF1 CDH1 FLT1 MUC1 PDCD10 EDNRA STK10 FGF1 NID1
DBH GAST NRAS GZMB AFF2 SLC25A16 SLC2A1 SELE ESAM PTH KRAS CLU NOS3 LY75 HRAS LAP3 PRTN3 MBTPS1 CHRM3 PRKCSH PGRMC1 TAT IL2RA FLNC EPGN
CXCL1 FBLN2 MGAM MMP14 AQP1 B3GAT1 GPX1 GPX5 IL1A IL1R1 GCK GPX4 CD86 MET BCAN CCL4 NCAN SETD1A LSM4 PNP FOS F3 SERPINA1 KRT20 ABCA3
TFR2 MMD IGFBP3 SELL CLDN1 HK1 SERPINC1 CCK MRM1 VCAN MKI67 POMC SETD2 CLDN7 IL10 CAV1 MME LGALS3 HLA-E HJV ABRA IFNA1 IRF6 ELN ELANE
COPS8 CD40 OR10K1 LTF MMP3 SAG PLA2G1B FLVCR2 CCL21 THBD BAX HMGB1 FOXP3 MON1A TMEM190 MYD88 ABCG2 SLAMF9 HPR IDE MLANA MAB21L1 PRDM11 MMP13 NRP1
NOTCH3 PROX1 BACE1 AGER CTSD APOB CXCR2 LYVE1 OR10J5 CYP1A1 KRT5 OR3A2 UGT1A9 GRP UGT1A1 CCR7 SLC6A12 PPARG ASGR2 TLR2 LALBA SEBOX ACP7 CLDN3 RNASEH2A
F5 CCL5 CTSB KRT18 PTPRZ1 RNASE10 HAPLN2 TAP1 FGF7 AKT1 FABP3 SLCO1B3 AOC3 ASGR1 NKX2-1 ITGA2 DYNC1I2 UGT1A7 JUN ATP13A3 ANXA3 TRIAP1 UGT1A10 UGT1A5 UGT1A8
MANBA UGT1A4 SLC6A13 GCFC2 SFTPB DMRTA1 NOTCH4 BGN SRY ODAD2 GH1 PGR KDR PLD5 SERPINE1 HP SPP1 CXCL11 SLC16A7 IL1RN MAP2 NKIRAS1 GJB1 HCCS CD40LG
CARD17P TNFRSF12A NTS TNFRSF1A PPP6R1 OR10T2 NOTCH1 ANKRD22 PDGFB CLDN22 MAPT CSN1S1 RAG2 PRL PPA1 TRIM37 IDH2 C5AR1 FSCN1 GBA1 PROP1 FGFR2 NYNRIN CD69 ASMT
GJB2 DAG1 GSTP1 ATP7A TSC2 CDKN2A NOS2 NCBP1 NAA10 RBP1 CTSC ENTPD5 PRLR LCAT GJA1 EPHB4 PPP1R11 IVL GAPDH SPAG1 MUC5B CSF2 PAX6 HEXA COL1A2
ME1 SOX9 CTNNB1 GNRH1 EFNB2 CSRP2 IL17A S1PR5 CCL19 HLA-C CYP2E1 CBS IL4 LCN2 ACTG1 MGAT4C CHAT IL13 ADCYAP1 TRH IFNG PTPRS KRT14 PFKM GPT2
EPCAM CFTR UGT1A6 GPR17 SLCO1B1 CD80 AQP5 SDR16C5 SH2D4A CACNG7 SMAD2 CCND1 FSCN3 HGF SLC45A2 ENPP2 IGF2 CMA1 MPV17 ACTB LTBP1 FLCN PDGFRA IFNA2 PRRC2A
MMP8 PLAUR CASP8 PCLAF SELENOI ARMC3 CXCL16 IPPK FSCN2 CYP7A1 ENPEP LSR ABCC3 CCL20 FBXW10 NLRX1 HSPA4 POLI GBP3 VCL BSG HLCS OSMR MRPL39 UBA52
SCARB1 CASP9 IAPP SMAD7 ITGAL ABAT PROS1 CCL11 HNF1A HEXB SLC29A4 PYY ASRGL1 CXCL13 HEPH CPN1 CD163L1 SLC6A20 BRCA1 IDH1 ARSA KLK15 PDYN NINJ1 AGPS
SLC39A6 HMGA2 CUL2 AQP9 ITGB2 ETFA CNST HIF1A NFKBIA CD5 CALD1 HPGDS NHLH1 TXN SLC49A4 EIF3C SDF2 IGLL1 TBCB COMT ABCC1 GPC3 HRH1 HAVCR1 LARP6
MIA2 MS4A8 IGLL5 MTG1 GPR162 SLAMF8 TICAM2 PAX2 DOCK9 HAND2 SPTLC2 CD276 DES CAND2 ABCB4 CD6 MTOR CXCL8 TERF2 HAPLN4 LRP4 CNTF SNED1 FER EWSR1
ARHGDIA CCL13 TGFBR2 DDC TFE3 PRODH ICAM2 STAT3 ADA IFT140 SERPINF2 RPL39L ITGAE GLRX PANX1 DNAI2 ME2 F12 NF2 RHO SLC6A16 CYB5A MDH2 BRCA2 SHC3
PGD FBL NPEPPS NGFR RAX MRI1 HLX GTF2H5 ST7 MAB21L2 SP6 UAP1 LSP1 CTPS1 SPX TFG MATK MPG COL11A1 MYBL1 MYOT PAPSS1 HHAT HSP90B1 KLK11
ALOX5 ABCB11 IRS1 HNF4A SUCLG2 ATP12A ATP4A SERPINH1 GHSR INSR LGALS7 MYB TUBA1A MNX1 HSD11B2 F9 TNFSF11 PTGS1 RNASE3 COG2 SP8 CDYL UGT1A3 MDH1 LAMA4
PPCS FCGRT
